stem cell division
Homo sapiens, miEAA, miRPathDB GO Biological process mature

microRNAs (2):
hsa-miR-200a-5p, hsa-miR-181a-5p
